PMC4907486-ppat.1005660.s014.xlsx-WA314ΔYopM Vs Mock 6H down-Associated Gene Name
Homo sapiens, Enrichr library Rummagene signatures

Study: PMC4907486
Set type: gene sets mined from supplementary tables of open-access papers
Resource: https://rummagene.com/

Labelled down (1204):
RABGGTB, PPAN, TYW2, CCL18, DNAJC11, FOS, TRMT6, VAV3, TMA16, TMEM201, TSLIG3A, NMD3, KMT5A, RPL27A, NEMP2, MRPL3, POLA1, RARS1, CBLB, KBTBD8, POLR3G, NLE1, NOL10, MRPS27, BMERB1,
FAM114A2, ABCF2-H2BK1, UBE2G2, EBNA1BP2, MYO19, PPAN-P2RY11, MMS19, AGFG1, NOAZFP, YARS2, CD180, PUM3, CRLS1, MICAL2, F13A1, EIF3B, BAG5, TGS1, SNX5, MRM2, REM1, METTL2A, MRFAP1L1, IL7R, EXOSC3,
SLC4A8, HNRNPAB, CREB3L2, POLR2D, CCT7, RNF166, MACC1, HAUS8, HDAC4, MYO1E, PID1, ARF4, PHF14, COL22A1, MRPL39, RPL10A, POLR1A, STARD13, ATG7, TRAPPC2, GART, EIF2B5, PPARD, RRP15, AREG,
SRSF2, KLHL20, CDC123, BYSL, TIMM9, RABEP1, FKBP15, RSL1D1, DET1, GPR84, DEF6, FCRL6, OXA1L, PTPN7, TEX10, RPS7, MOB3C, RIOK1, KRI1, ZHX3, NFKB1, CENPL, RGS2, JDP2, ALKBH2,
PTGS1, PDP2, NOP2, ARHGAP31, ESF1, NEU3, HYCC1, HDAC2, UTP14C, RAN, ENC1, ADAMTS6, UTP18, PRPF19, TCERG1, ABL2, SLC28A3, PDE12, SRRD, PWP1, GTF3C2, MANF, RRP1, ACBD3, EMG1,
GSPT1, CCNH, RRP7A, PMS1, DNAH14, TAOK3, TIAM1, DOT1L, DBF4, CCT4, TRMT13, BRIX1, GEMIN6, GIGYF2, RGCC, IDH3A, BZW1, HS6ST1, FFAR4, ZEB1, VGLL4, RPLP0, RSKR, CIAO1, CXCL3,
CHML, CD276, ZFR2, POLR3D, LYSET, GOSR2, POLR3E, ARPC1A, GOLIM4, HEATR1, ANAPC7, EAF1, ILF3, SS18L1, HEMK2, SYNCRIP, HSP90AB1, FITM2, SLC43A3, UFM1, CHCHD4, WARS2, ACVR2A, SERBP1, IMPDH2,
DCUN1D5, GNL3, AARSD1, MAGOHB, UBE2F, RHOBTB2, TAF5L, FARSB, RCC1, COQ2, NCBP2L, DNAJB11, ROCK1, EIF3E, FRMD4A, DHODH, SDE2, ARPC5L, LARP4, EIF3L, B3GNT8, AQP6, NANP, CKS2, EIF1AX,
YLPM1, PCID2, ELOC, RPL7L1, ATP5MC1, ARMCX3, SPAG5, THUMPD2, MRPL21, SLC25A15, MRTO4, NAP1L5, EI24, TYW3, BRPF1, PSMG1, LSG1, LIMA1, MRPS30, HTR2A, ZNF697, CCNB1IP1, NPC1, CCL3L1, PIGA,
NOL6, CPSF6, SNRPD3, FGL2, NUDT21, NOP9, NCOA5, DNAJB5, SHQ1, CTNNB1, NOCT, HPDL, ARV1, SRPRB, SLC12A6, RPL15, CHST15, SLC7A1, DTL, RPUSD4, ALG11, FNTA, MBD4, FUBP3, GPR183,
ZNF622, CYSLTR1, PSME4, E2F6, AEBP2, RBM12B, HNRNPA1L3, TIMM8A, UTP14A, FCN2, F5, PHC2, BCL11A, PCARE, RBM3, PPP1R8, ERCC8, CCRL2, CBFB, BMS1, AK2, RAB17, NSRP1, SLC17A9, DAB2,
STEAP1B, EIF3J, LDHAL6A, DLGAP3, HRH1, MLPH, NETO2, TRUB2, COX10, CCT8, ELMO2, FUBP1, RBM12, TAFA3, FDXACB1, NUP98, SF3A3, FOSL1, COA4, EGR2, NSUN4, TIMM23, MTAP, KCTD15, HSPA8,
GFOD1, DEPDC1B, MTCL1, MRPS17, CHST11, RBM28, ANTXR1, EWSR1, UTP20, UBAP2, RSPH4A, RRP8, GPR65, RIOX2, GGCT, SLC25A33, KNSTRN, IPO7, CASS4, FFAR1, RPL12, EPN2, PTMA, RPRD1B, DDT,
DDIAS, TRMT10C, RAB42, TMX2, KIF21B, CLSTN3, TLE3, FBL, SLC25A19, MOAP1, RPL26L1, CD163, CCND1, HSPD1, LOXL3, ITPRIP, PURB, INO80C, UCHL5, HMGCR, DENND2D, TOMM22, DUSP7, DPH6, PARP1,
PIGM, ATIC, SLC36A1, PARP2, HNRNPH1, CFH, RNASEH1, C1QC, NUCLEOLIN, ZNF512, LAS1L, RPL36A, KCTD5, CNBP, CXCL2, SFPQ, RIOK2, CUX2, DHX37, CCR1, TBX21, HNRNPA1, PMPCA, SS18L2, LEO1,
BTF3, SNRPE, MRRF, TP53BP2, GNPNAT1, GATM, TUBGCP5, MRPL1, TMEM39A, VAV1, LDHAL6B, PES1, CRLF1, LY6G5B, C1QBP, PFKFB2, MCM10, QTRT2, ZMIZ1, DNMT3A, MRPL30, MED1, METTL16, PPARG, EIF3H,
ARAP3, NEDD9, NIFK, DRG1, SLC9B2, RPL5, SPRYD7, HMGXB3, GDPD4, PTCD3, UBE2N, CDT1, SLIT2, EEF2KMT, AAGAB, TRIAP1, MRPS9, TOMM5, MZT1, YBX3, CENPP, ARHGAP18, ADAT1, PLXNA2, MSTO1,
PRR16, WDR89, LAIR1, RPS6, CCL3, RTCA, GPR34, NOB1, NEK6, COQ7, PFDN6, SPOCD1, ZNF507, FBXO45, SLC51A, ZC3H13, METTL2B, FAM86B2, TMEM181, HNRNPH2, DYNLL2, DHX57, RGS1, TAF2, TCP1,
NFATC3, CTPS1, PITPNB, MRPL20, CCDC18, RASGEF1B, CSF2RA, TMEM273, SRSF7, NOP14, C1QA, PA2G4, PFAS, TTC1, MILR1, RUBCNL, EAF2, MAPK6, CLEC7A, HSPH1, CENPA, PDCD11, DOCK5, STIP1, DDX31,
EIF1AD, TAF9, DOK3, ADSL, R3HCC1L, PLAUR, SLC25A13, SCAF4, OCSTAMP, SLC20A2, TXLNA, P2RY13, SPRY1, NIBAN2, RPS3, TMEM52B, KLHL18, SIDT1, GAR1, EIF2S1, SSBP1, CTR9, CDK5RAP1, MAPDA, CCL4L2,
EML4, F3, PDXDC2P, YRDC, EXOSC7, URB2, BHLHE40, MAP4K3, POP5, ADARB1, CRCP, PMM2, PYCR3, NME1, SLC20A1, GLRX2, SH3RF2, RPS8, ZPR1, CCDC43, HLA-DRA, PIGW, RPS12, RAB20, LYVE1,
PUS3, SRP19, STK10, DPH3, PTRH2, NUP42, NKRF, COL23A1, ALDH18A1, SLC25A32, HNRNPU, FAHD1, PPRC1, ANKRD17, STAB1, TREML1, EIF2B1, CDKN2B, COQ3, PPP4R1, HSPA4, SURF6, METRNL, FARSA, ILF2,
ISG20L2, TNFRSF10B, WDR75, S100B, WDR35, MIMS1, TM2D2, DNAJC8, HMBS, NAA16, OPA3, MIOS, EXO1, LAT2, PRPF40B, HBEGF, UGCG, COA7, IL10, TXNL4B, HNRNPA1L2, CDK20, PTPRF, GEMIN5, EIF3A,
RPL26, TNC, TIMM10B, NFX1, NUP88, DIPK1B, CCT2, KCTD12, OTUD6B, CXADR, DNAJC2, LDLRAP1, CCNB2, RPLP0P6, RPS15A, RCC2, TANC2, PPM1H, LAIR2, C5AR2, FBXO22, DENND4B, HSBP1, PAK1IP1, VCAM1,
PTGES3L-AARSD1, CDC45, TMEM119, NOM1, CCDC86, RBMX, SPIC, TSEN15, TIGAR, NRIP3, NPM1, FMO4, DDIT4L, CDR2, PLPP5, CA2, WDR5, WDR77, BNIP1, SPRY2, TMEM43, LRRC25, OXNAD1, ADAT2, POLR2C,
FCN1, ELL2, NOPCHAP1, NOC3L, VASH1, SEMA6A, RPS13, FICD, BZW2, CTU2, TEX2, SPRED2, GOSR1, ABCF1, DENND4C, PNO1, SLC2A14, SLC2A3, ACTL6A, SLFN13, MRPS28, ATP5MGL, CAMSAP1, SRSF3, WDR12,
TIPIN, SF3B3, TASOR2, NAA15, PCYT1A, COLGALT2, POLR3F, ARHGAP26, CD14, TMEM186, RPS25, CIAPIN1, PPIL1, BCS1L, CEBPZ, SLC60A2, WDR36, UCK2, INTS7, ARHGEF37, ZWINT, PRPF38A, ANKRD13C, PSME3, MAP7D3,
VKORC1L1, TRMT5, CAMK1G, MRPS35, MARS2, RND3, AIMP2, ATP5MG, RAB39A, OTULIN, IQCB1, THUMPD3, PRPF4, GLB1L2, PTPN12, DHX33, LPAR5, LONRF3, MAGOH, WDR3, OTUB2, CA5A, RPL39, MTSS2, COPS3,
CCL24, PSMD12, SLTM, MTF1, GCFC2, CSF1, HNRNPD, SLC39A8, MTCL2, ZC3H15, ATP2A2, PARM1, GEMIN4, EXOSC2, RPS10, MIX23, RIOX1, ATP2B1, CCL4, QRSL1, MIS12, DOCK2, OR2B11, CXCL6, ITPRIPL1,
NUP35, RRP7BP, ZNF780B, MLXIPL, SMIM15, EIF4H, DDX27, FABP5, NOL11, TNFRSF10D, TM4SF19, CRK, CDC6, SUPV3L1, NHP2, NAT10, UBE3C, RPS27A, POLR1G, VMA12, NHLH1, CAMKK1, PIP4P2, RPL24, ZNF780A,
RUVBL1, PLEK, PCLAF, TPRG1, TFB2M, SNAPC5, RGS16, RFX8, SNRPF, EDN1, TOP1, MRPS23, DKK2, NUDT15, GON7, TRIB1, BMP2K, ENTPD7, CLEC4A, RASL11B, RPP40, SLAMF8, PAICS, DPH5, BMAL1,
PRR5L, CSTF2T, METAP1, SLC7A5, TMEM126A, TOMM20, CARNMT1, GPR75, NAA50, TIMCC, TRA2B, UTP11, STRAP, CEMIP2, KIAA1755, FAM216A, DDTL, ZRANB3, PLAA, DAP3, PSMB1, PEAR1, LINS1, UAP1, PPAT,
OGG1, PPP6R3, CDK1, RAB7B, GDF15, MRPL50, PRMT5, E2F3, RPL21, HNRNPLL, FKBP4, UBASH3B, PAQR5, JADE1, TAF4B, TNFSF15, AHCTF1, NOP58, ZFYVE16, RRP12, METAP2, PSMD1, TRIT1, IFT122, HSP90AB3P,
ENTR1, WDR4, NOL9, SDHAF3, E2F2, DPH2, TNFRSF12A, SLC25A25, XRN2, FZD1, SACK1D, CYCS, WDPCP, UTP6, TOMM40, EIF1AY, METTL8, MAK16, LTV1, ACP1, UHRF1, ZCCHC4, ZC3H8, ABCF2, ABCE1,
CHSY1, PNN, JMJD6, EGR3, EIF2B3, MDN1, NDUFAF4, MRFAP1, FUS, ZNF146, AFG3L2, NSUN2, RCL1, TBL2, SLC38A7, RPL22L1, IPO9, TMPRSS5, EIF2A, RPL6, EARS2, LRRC75A, CHORDC1, METAP1D, DUS3L,
OTUD4, TNFSF14, CLDN12, GFRA2, ARL11, PRPS1, TDO2, DKC1, CCT3, HNRNPF, SMC1A, RASAL2, FTSJ3, CCL4L1, SHISA2, TSR1, STEAP1, CDCA7, DLC1, HEATR3, MKNK1, PRMT3, CD209, DYNLT2B, TIMM44,
XYLB, GAS2L3, NABP1, PRR22, MAF, GRPEL1, PSMC2, TTN, NCBP1, LIF, RPF2, IQGAP3, LYAR, KCNJ2, GRWD1, TRIM24, RBMS1, TRMT2A, LTBP2, NLRP3, PDXDC1, RNF111, SNRPD1, TMC8, ZNF202,
UMPS, PTPN22, TTI1, IL6, SHANK1, DUSP3, NAT9, ARL5A, SPRED1, PRKAG1, DNAAF2, LARP1B, PER2, MLX, IPCEF1, RPL7, ARMCX5, CLDN9, POLH, DYNLL1, PPIA, DDX20, PNP, CDK6, P2RY1,
MTRR, NUFIP1, DCAF13, TAF13, SNX22, VASP, VSIG4, SWAP70, TNFRSF10C, BCL2L2, UTP4, VANGL2, ATP6V0A2, PMFBP1, TNFSF18, TMEM236, OLFML2B, SH3BP2, WDR74, TRMT1, MRPL35, FABP5P3, ETF1, LSM8, FAM86B1,
MTHFD1L, GPN3, RPL22, PINX1, MPHOSPH10, MATR3, DDIT3, AIMP1, IRGQ, UBA2, NECAP1, UNC5A, NOP16, EIF3M, USP2, MFN2, SCFD2, NACA, TAF1D, PLTP, PALD1, DDX55, RAPH1, DDX19A, G0S2,
GATD1, RRP1B, HAVCR2, CENPW, NRP1, SNX8, RPS26, UBE2NL, WDR43, RADX, ZNHIT6, NR4A3, KIF14, DDX1, DPH3P1, ATP8B1, MED8, SLFN11, COPZ1, DNAJA3, KCNE3, ACTG1, MLH1, SRSF1, CLEC5A,
DOCK10, POLR1C, LRRC8B, ABI2, EDNRB, PFDN2, CEP83, POLR1B, CD300LF, GPR82, CIPC, CXCL1, ADAMTS15, TSEN2, CDKN2A, MYBBP1A, NIP7, OGFOD1, EEF1AKMT3, CCT6A, SNRNP40, SHB, PPM1M, DHX15, RPL4,
METTL3, SH3RF3, EFR3B, RIN2, METTL1, RPA2, DDX10, CNIH3, NDUFAF2, FRMD4B, NVL, SRFBP1, NDUFV3, CDCP1, RAD51C, CCR5, TFCP2, GNL2, RPS4X, DHDDS, HIVEP3, OSTC, MRPS25, TMEM70, MRPL18,
LAD1, SRPK3, STARD8, SEH1L, MC1R, CPSF3, RFC3, GTF2A2, CDV3, DCAF1, LYRM2, DDR2, MAT2A, PLAT, CYB5B, CMSS1, HSPE1, PDCD2, PTPN13, UTP15, MRPL27, RAB3IL1, DUSP6, TGFBR1, FGD4,
RPS26P11, TIMM23B, BCCIP, DNAJA4, SPTY2D1, ANKRD27, DNTTIP2, EEF1B2, SH3RF1, NOLC1, DIMT1, ZNF365, TNS3, TASP1, USP22, CCSER1, MEF2C, POLR1F, SMIM8, OSGEP, PTPRE, SLC25A17, ANKRD28, ADRA2B, PUS7,
NPM3, TRIM72, EIF4E, SLIRP, SLC25A34, URB1, ZNF407, NUMB, FBXO38, DDX18, TMSB4X, TNFRSF10A, ARL15, GTPBP4, DDX21, PARL, AKAP6, DLEU7, PGAM5, STUM, RRS1, ST3GAL6, PHF5A, OSBPL11, UTP3,
AIF1, RPL34, SENP5, LETM1, NCBP2, POP1, GEM, ZC3HAV1L, POLR1E, GATAD2A, PSMD13, USP36, TRIP13, RNF7, SH2B3, XPC, SLC6A7, VPS37B, UST, SLAMF6, CCL3L3, TUBGCP4, ISM1, TGFBRAP1, ZNF35,
CXCL5, NOP56, PPM1E, ECD, RPS24, RRP36, XPO5, FEM1A, GPATCH4, NUP153, RASA1, RWDD1, TIMM17A, EGR1, TARDBP, B3GNT2, ARFGAP3, PDCL3, INPP1, PTPRO, YWHAG, CCT5, LONRF1, EYA3, CHAC2,
RRP9, TTC27, C2CD5, HNRNPA3
